miRNA catabolic process
Dictyostelium discoideum, Gene Ontology annotations

The chemical reactions and pathways resulting in the breakdown of miRNA, microRNA, a class of single-stranded RNA molecules of about 21-23 nucleotides in length, which regulates gene expression.

Identifier: GO:0010587
Synonyms: microRNA catabolic process
Parent terms: is a RNA catabolic process; is a miRNA metabolic process
Aspect: biological process
Evidence codes: IMP mutant phenotype

Genes annotated directly (1):
- rrpC (RNA-directed RNA polymerase): acts upstream of or within, IMP PMID:22875808
